Mogera wogura: curated Gene Ontology annotations
Source: UniProt-GOA
Evidence codes: ISS sequence or structural similarity

NADH dehydrogenase (ubiquinone) activity (molecular function, GO:0008137)
- MT-ND4L (NADH-ubiquinone oxidoreductase chain 4L): enables, ISS

mitochondrial inner membrane (cellular component, GO:0005743)
- MT-CYB (Cytochrome b): located in, ISS
- MT-ND4L: located in, ISS

respiratory chain complex I (cellular component, GO:0045271)
- MT-ND4L: part of, ISS
